# ketol-acid reductoisomerase activity

Organism: Candida tropicalis MYA-3404
Source: Gene Ontology annotations
Aspect: molecular function
Evidence codes: IEA electronic annotation

Catalysis of the reaction: (R)-2,3-dihydroxy-3-methylbutanoate + NADP+ = (S)-2-hydroxy-2-methyl-3-oxobutanoate + NADPH + H+.

Genes annotated directly (1):
- ILV5 (ketol-acid reductoisomerase): enables, IEA

Identifier: GO:0004455
Parent terms: is a oxidoreductase activity, acting on the CH-OH group of donors, NAD or NADP as acceptor
